Set: HTA2
Organism: Saccharomyces cerevisiae
Source: YeastEnrichr library PPI Hubs BioGRID 2018
Set type: interaction partners of the named gene

Genes (278):
ABF2, ARB1, ARP4, ARP5, ASC1, ASE1, ASF1, BDF2, BMS1, BRE5, BRX1, CBF5, CBR1, CCR4, CDC28, CIC1, CKA1, CKA2, CKB1, CMR1, COX20, CSE4, CSM1, CTK1, CTK2,
CTK3, DBF4, DBP10, DBP7, DBP9, DED1, DHH1, DIP2, DOT1, DSN1, EAF5, EAF6, EBP2, EFT2, EGD2, EMG1, ENP1, EPL1, ERB1, ERP2, ESA1, EXO5, FOB1, FPR3, FPR4,
FUN30, GAL11, GAR1, GCN5, GIC1, GIP3, GIS2, GLT1, GPD2, GSC2, HAA1, HAS1, HAT1, HCA4, HEK2, HEM13, HHF1, HHF2, HHO1, HHT1, HHT2, HIF1, HMO1, HOS3, HSC82,
HTA1, HTA2, HTB1, HTB2, HTZ1, IES1, IES5, IMD3, INO80, IOC2, IOC3, IOC4, IRR1, ISW1, ISW2, ITC1, KAP104, KAP114, KAP123, KAR2, KRE33, KRI1, KRR1, LHP1, LRS4,
MAK21, MCM2, MCM4, MCM5, MCM7, MGM101, MIF2, MIG1, MIP1, MLP1, MOT1, MRT4, MSS116, NAB2, NAN1, NAP1, NET1, NEW1, NHP10, NHP2, NHP6A, NHP6B, NIP1, NOC2, NOC3,
NOG1, NOP1, NOP56, NPL6, NSE4, NSR1, NTA1, NUG1, NUP188, ORC1, ORC2, ORC6, OSH2, PAB1, PAT1, PDE2, PDP3, PIL1, PMT1, POB3, POL2, PPH22, PPH3, PPZ2, PRE9,
PRP43, PSH1, PSY2, PSY4, PUF2, PUF6, PWP1, PWP2, RAD53, RAD7, RAD9, RAP1, RCL1, REB1, REF2, RET1, RFA1, RFA2, RFA3, RFC1, RFC2, RFC3, RFC4, RFC5, RIE1,
RIF1, RIM1, RIM4, RLP7, RPA135, RPA190, RPA49, RPB5, RPC11, RPC17, RPC25, RPC34, RPC37, RPC40, RPC82, RPF2, RPL40A, RPN1, RPO31, RPS3, RPS4A, RPS6A, RQC2, RRN10, RRP8,
RSC2, RSC3, RSC58, RSC6, RSC9, RTG2, RTT101, RTT102, RVB1, RVB2, RVS161, SAM50, SAS3, SBP1, SCC4, SCM3, SDO1, SEC16, SEC18, SEC28, SGF29, SGV1, SIN3, SIR3, SLF1,
SLX8, SMC3, SNF2, SPB1, SPC1, SPT10, SPT15, SPT16, SPT21, SPT7, SRM1, SRO9, SRP40, SSB2, STH1, STP1, SUB2, SUS1, SVL3, SWC3, SWC7, SWI3, SWR1, TBF1, THP2,
TIF2, TIF34, TOP1, TOP2, TRA1, TRI1, UBC8, UBP3, UBP8, UME6, URA2, URB1, URB2, UTP14, VHR1, VID30, VPS1, VPS75, VTH1, XRN1, YCR087C-A, YKU70, YKU80, YLR278C, YNG2,
YRA1, YTA7, YTM1
